# GOMF_FUSOGENIC_ACTIVITY

Organism: Mus musculus
Source: MSigDB 2026.2.Mm, GO molecular function

fusogenic activity

Members (42):
Anxa7, Atl1, Atl2, Atl3, Bet1, Bet1l, Bnip1, Gosr1, Gosr2, Opa1, Pick1, Sec22b, Snap23, Snap25, Snap29, Snap47, Snap91, Stx11, Stx12, Stx16, Stx17, Stx18, Stx19, Stx1a, Stx1b,
Stx2, Stx3, Stx4a, Stx5a, Stx6, Stx7, Stx8, Use1, Vamp1, Vamp2, Vamp3, Vamp4, Vamp8, Vamp9, Vti1a, Vti1b, Ykt6

Exact source: GO:0140522
